Organism: Homo sapiens
Source: Harmonizome dataset PFOCR Pathway Figure Associations 2024
Set type: pathway
Association: protein-pathway associations extracted from figures in published literature
Measurement: association by literature curation

Genes (15):
- LATS1 (large tumor suppressor kinase 1)
- RHEB (Ras homolog, mTORC1 binding)
- CTNNB1 (catenin beta 1)
- APC (APC regulator of Wnt signaling pathway)
- MDM2 (MDM2 proto-oncogene)
- BAD (BCL2 associated agonist of cell death)
- EGFR (epidermal growth factor receptor)
- SUFU (SUFU negative regulator of hedgehog signaling)
- SMO (smoothened, frizzled class receptor)
- PTEN (phosphatase and tensin homolog)
- IGF1R (insulin like growth factor 1 receptor)
- MST1 (macrophage stimulating 1)
- TSC2 (TSC complex subunit 2)
- SAV1 (salvador family WW domain containing protein 1)
- TSC1 (TSC complex subunit 1)

Gene set: PMC10145673__F2
Molecular pathways involved in pituitary tumorigenesis (Pathway Figure Optical Character Recognition, )
Study: PMC10145673
Link: https://pfocr.wikipathways.org/figures/PMC10145673__F2.html
